Set: hsa-miR-125b-2-3p
Species: Homo sapiens
Database: Harmonizome dataset MiRTarBase microRNA Targets
Link: http://mirtarbase.mbc.nctu.edu.tw/php/detail.php?mirtid=MIRT038624
Set type: microRNA
Association: target gene-microRNA associations from low-throughput or high-throughput microRNA targeting studies
Measurement: association by data aggregation

Genes (11):
- ASH2L (ASH2 like, histone lysine methyltransferase complex subunit)
- POGLUT3 (protein O-glucosyltransferase 3)
- CSTB (cystatin B)
- MSANTD4 (Myb/SANT DNA binding domain containing 4 with coiled-coils)
- JPT2 (Jupiter microtubule associated homolog 2)
- NDUFS7 (NADH:ubiquinone oxidoreductase core subunit S7)
- USP22 (ubiquitin specific peptidase 22)
- SYT2 (synaptotagmin 2)
- MTA2 (metastasis associated 1 family member 2)
- PPP1R12C (protein phosphatase 1 regulatory subunit 12C)
- ABHD15 (abhydrolase domain containing 15)
